Organism: Homo sapiens
Source: Enrichr library Reactome 2022
Set type: genes taking part in a curated pathway
Resource: https://reactome.org/download-data

Genes (246):
ABAT, ACHE, ACTN2, ADCY1, ADCY2, ADCY4, ADCY5, ADCY6, ADCY7, ADCY8, ADCY9, AKAP5, ALDH2, ALDH5A1, AP2A1, AP2A2, AP2B1, AP2M1, AP2S1, APBA1, ARHGEF7, ARHGEF9, ARL6IP5, BCHE, CACNA1A,
CACNA1B, CACNA1E, CACNA2D1, CACNA2D2, CACNA2D3, CACNB1, CACNB2, CACNB3, CACNB4, CACNG2, CACNG3, CACNG4, CACNG8, CALM1, CAMK1, CAMK2A, CAMK2B, CAMK2D, CAMK2G, CAMK4, CAMKK1, CAMKK2, CASK, CHRFAM7A, CHRNA1,
CHRNA2, CHRNA3, CHRNA4, CHRNA5, CHRNA6, CHRNA9, CHRNB2, CHRNB3, CHRNB4, CHRND, CHRNE, CHRNG, COMT, CPLX1, CREB1, DLG1, DNAJC5, EPB41L1, ERBB4, GABBR2, GABRA1, GABRA2, GABRA3, GABRA4, GABRA5,
GABRA6, GABRB1, GABRB2, GABRB3, GABRG2, GABRG3, GABRQ, GABRR1, GABRR2, GABRR3, GAD1, GAD2, GIT1, GLRA1, GLRA2, GLRA3, GLRB, GLS2, GLUL, GNAI1, GNAI2, GNAI3, GNAL, GNAT3, GNB1,
GNB2, GNB3, GNB4, GNB5, GNG10, GNG11, GNG12, GNG13, GNG2, GNG3, GNG4, GNG5, GNG7, GNG8, GNGT1, GNGT2, GPRIN1, GRIA1, GRIA2, GRIA3, GRIA4, GRIK1, GRIK3, GRIK4, GRIK5,
GRIN2A, GRIN2B, GRIN2C, GRIN2D, GRIN3A, GRIN3B, GRIP2, HRAS, HSPA8, HTR3A, HTR3B, HTR3C, HTR3D, HTR3E, KCNJ10, KCNJ12, KCNJ15, KCNJ16, KCNJ2, KCNJ3, KCNJ4, KCNJ5, KCNJ6, KCNJ9, KIF17,
KPNA2, LGALS12, LIN7A, LIN7B, LIN7C, LLGL1, LRRC7, LRTOMT, MAOA, MAPK1, MAPK3, MAPT, MDM2, MPP2, MPP3, MYO6, NAAA, NBEA, NCALD, NEFL, NPTN, NRAS, NRG1, NRGN, NSF,
PDPK1, PICK1, PLCB1, PLCB2, PLCB3, PPFIA1, PPFIA2, PPFIA3, PPFIA4, PPM1E, PPM1F, PRKAA1, PRKAA2, PRKAB1, PRKAB2, PRKACB, PRKACG, PRKAG1, PRKAG2, PRKAG3, PRKAR1A, PRKAR1B, PRKAR2A, PRKAR2B, PRKCA,
PRKCB, PRKCG, PRKX, RAB3A, RASGRF1, RASGRF2, RIMS1, RNASE1, RPS6KA1, RPS6KA2, RPS6KA3, RPS6KA6, SH2D3C, SLC17A7, SLC18A2, SLC18A3, SLC1A1, SLC1A2, SLC1A3, SLC1A6, SLC1A7, SLC22A1, SLC22A2, SLC32A1, SLC38A1,
SLC38A2, SLC5A7, SLC6A1, SLC6A11, SLC6A12, SLC6A13, SLC6A3, SLC6A4, SNAP25, SRC, STX1A, STXBP1, SYN1, SYN2, SYN3, SYT1, TSPAN7, TSPOAP1, UBD, UNC13B, VAMP2

Gene set: Transmission Across Chemical Synapses R-HSA-112315
